Organism: Homo sapiens
Source: Enrichr library Rare Diseases AutoRIF ARCHS4 Predictions
Set type: genes associated with a disease
Resource: https://amp.pharm.mssm.edu/geneshot/

Genes (200):
ACOD1, ACP5, ACSL1, ADGRE2, ADORA2A, AMPD3, AQP9, ARHGAP31, ARHGEF10L, ARHGEF11, ATP13A3, B4GALT5, BCL3, C1QA, C1QC, C2, C3AR1, C5AR1, CAPG, CASP5, CCL2, CCL3, CCL3L3, CCR1, CCR5,
CCRL2, CD14, CD163, CD274, CD4, CD40, CD68, CEBPB, CH507-9B2.1, CHMP4B, CLEC5A, COXFA4L3, CREG1, CSF1R, CTSA, CTSB, CTSD, CTSH, CTSL, CTSZ, CXCL16, CXCL2, CXCL3, CXCL8, CYP1B1,
CYP27A1, DHX58, DOCK4, DRAM1, DUSP5, EHD1, EMILIN2, EPOP, FCGRT, FLVCR2, FNIP2, FOLR2, FOSL2, FPR3, FTH1, FTL, FUCA1, GAA, GBP2, GM2A, GPR132, GPR137B, GPR84, GRAMD1A, GRINA,
GRN, HCK, HELZ2, ICAM1, IER3, IFI30, IFIH1, IFNGR2, IL10, IL10RA, IL13RA1, IL1A, IL1B, IL1RN, IL27, IL6, INSIG1, IRAK2, IRF5, ITGAX, KCNN4, KMO, LACTB, LAMP1, LAP3,
LGMN, LHFPL2, LILRB1, LILRB2, LILRB4, LILRB5, LITAF, MAN2B1, MAPK13, MAPKAPK2, METRNL, MGAT1, MMP19, MMP9, MOB3C, MSC, MYO9B, N4BP1, NCF2, NEURL3, NFE2L2, NFKB1, NFKB2, NFKBIE, NINJ1,
NIPAL4, NPC2, NPL, NR1H3, OASL, OGFR, OLR1, OSCAR, PFKFB3, PIK3AP1, PIK3R5, PILRA, PIM3, PLA2G7, PLAUR, PLEKHM2, PLEKHO2, PPARD, PSAP, PTGS2, PTPN1, RAB20, RAB7B, RASSF4, RELB,
RHBDF2, RIPK1, RNASE1, RNF19B, SBNO2, SEMA6B, SERPINB2, SGPP2, SIGLEC1, SIGLEC9, SIRPA, SLAMF7, SLC15A3, SLC2A6, SLC43A2, SLCO2B1, SOCS1, SOCS3, SOD2, SPHK1, SPSB1, SQOR, SRC, SRXN1, STAB1,
STX11, SUSD6, TICAM1, TJP2, TLR2, TMBIM1, TMEM127, TMEM51, TNFAIP2, TNFRSF1B, TNIP1, TNIP3, TOM1, TRAF1, TRIM25, TRIP10, TYMP, TYROBP, UNC93B1, USP12, VSIG4, XXBAC-BPG116M5.17, ZC3H12A, ZNFX1, ZNRF2

Gene set: Erosive pustular dermatosis of the scalp
